# hoxc8

Organism: Homo sapiens
Source: Harmonizome dataset GeneRIF Biological Term Annotations
Set type: biological term
Association: gene-biological term associations from literature-supported statements describing functions of genes
Measurement: association by literature curation

homeobox C8. This gene belongs to the homeobox family of genes. The homeobox genes encode a highly conserved family of transcription factors that play an important role in morphogenesis in all multicellular organisms. Mammals possess four similar homeobox gene clusters, HOXA, HOXB, HOXC and HOXD, which are located on different chromosomes and consist of 9 to 11 genes arranged in tandem. This gene is one of several homeobox HOXC genes located in a cluster on chromosome 12. The product of this gene may play a role in the regulation of cartilage differentiation. It could also be involved in chondrodysplasias or other cartilage disorders. [provided by RefSeq, Jul 2008] (NCBI Entrez Gene Database, 3224)

Genes (9):
- MIR196A1 (microRNA 196a-1)
- ZBTB16 (zinc finger and BTB domain containing 16)
- PBX1 (PBX homeobox 1)
- GTF2IRD1 (GTF2I repeat domain containing 1)
- HOXC8 (homeobox C8)
- MEN1 (menin 1)
- MIR196A2 (microRNA 196a-2)
- AR (androgen receptor)
- NCOA3 (nuclear receptor coactivator 3)
